centriole assembly
Homo sapiens, Harmonizome dataset GO Biological Process Annotations 2015

A cellular process that results in the assembly of one or more centrioles. (Gene Ontology, GO_0098534)

Link: http://amigo.geneontology.org/amigo/term/GO:0098534
Set type: biological process

Genes (14):
CCDC78, E2F4, CETN2, OFD1, CEP152, MCIDAS, PLK4, DEUP1, SASS6, CPAP, CEP63, CCP110, CNTROB, CEP135
